Organism: Homo sapiens
Source: Enrichr library Rare Diseases GeneRIF Gene Lists
Set type: genes associated with a disease
Resource: https://www.ncbi.nlm.nih.gov/gene/about-generif

Genes (20):
GSTT1, SPP1, PRSS3P2, KRT8, CTRC, C3, KRAS, TPST2, BRAF, PALB2, GP2, CFTR, GSTM3, CTSB, PRSS1, SPINK1, GSTM1, MGST1, PRSS2, EPHX1

Gene set: Hereditary pancreatitis
